Organism: Homo sapiens
Source: KEA3, PhosphoSitePlus 2021 library
Content: substrates from PhosphoSitePlus

Substrates (6):
- VWF (von Willebrand factor)
- PCSK9 (proprotein convertase subtilisin/kexin type 9)
- PCSK7 (proprotein convertase subtilisin/kexin type 7)
- HRC (histidine rich calcium binding protein)
- FGF23 (fibroblast growth factor 23)
- ERO1A (endoplasmic reticulum oxidoreductase 1 alpha)

Kinase: FAM20C (FAM20C golgi associated secretory pathway kinase)
